Organism: Drosophila melanogaster
Source: FlyBase phenotype annotations (phenotypic class, or the anatomical structure affected)

Genes whose perturbation gives this phenotype (1):
- kis (kismet): kis<S> (somatic clone) PMID:10021337

Phenotype: prothoracic leg anterior compartment
The anterior compartment of the adult prothoracic leg.
Identifier: FBbt:00111609
Parent terms: is a leg anterior compartment; part of prothoracic leg
